# carbohydrate homeostasis

Organism: Mus musculus
Source: Gene Ontology annotations
Aspect: biological process
Evidence codes: ISO sequence orthology; ISS sequence or structural similarity

A homeostatic process involved in the maintenance of an internal steady state of a carbohydrate within an organism or cell.

Genes annotated directly (1):
- Tent4b (terminal nucleotidyltransferase 4B): involved in, ISS; ISO

Further genes annotated to more specific terms (275):
Aacs, Abcc8, Adcy8, Adgrf5, Adipoq, Adipor1, Adipor2, Adissp, Adra1b, Adra2a, Ager, Akt1, Alms1, Alox5, Ang2, Ankrd26, Apoc3, Appl2, Aqp4, Arrb1, Aspscr1, Atf2, Bace2, Bad, Becn2,
Bglap, Bglap2, Bhlha15, Blvra, C1qtnf3, Cacna1a, Cacna1c, Cacna1e, Cartpt, Casr, Cav3, Ccdc186, Ccl2, Ccn4, Cdkn2a, Cebpa, Cga, Cmklr2, Cnr1, Col1a1, Cp, Cpe, Crtc2, Cry1, Cry2,
Csmd1, Csrp3, Cyb561, Cyb561a3, Cyb561d2, Cyb5r4, Cyba, Cybrd1, Cyp7a1, Dbh, Dhps, Dmxl2, Dusp29, Endog, Enpp1, Ern1, Ero1b, Fabp5, Fbn1, Fbn2, Fcor, Ffar1, Ffar2, Ffar3, Fgfr4,
Fosl2, Foxa1, Foxa2, Foxa3, Foxk1, Foxk2, Foxo1, Foxo3, Fshb, Fshr, G6pc1, G6pc2, Gas6, Gata4, Gcg, Gcgr, Gck, Gckr, Gclc, Gclm, Ghrhr, Gk, Gnas, Gper1, Gpi1,
Gpr142, Gpr21, Gpr39, Gprc5b, Gpx1, Grk2, Guca2b, Hcrtr2, Hectd4, Hif1a, Hk1, Hk2, Hk3, Hkdc1, Hmga1, Hnf1a, Hnf4a, Icam1, Ier3ip1, Igf1, Igf1r, Igfbp5, Il6, Inpp5k, Ins1,
Ins2, Insr, Irs2, Kat5, Kcnb1, Kcnj11, Klf15, Klf7, Lep, Lepr, Lin28a, Lrrc8a, Lrrc8d, Mbd5, Mcu, Met, Mir130a, Mir192, Mir200a, Mir27a, Mir320, Mir337, Mir369, Mir379, Mir410,
Mir532, Mlxipl, Mrgpre, Mtnr1b, Mup1, Mup11, Mup2, Mup3, Mup4, Mup5, Mustn1, Myt1, Ncf1, Ncoa5, Ncor2, Neurod1, Ngfr, Nppa, Nptx1, Nr1d1, Nr1h4, Nucks1, Oas1a, Oas1c, Oas1d,
Oas1e, Oas1f, Oas1h, Obp2a, Ogt, Oprk1, Or4m1, Park7, Pax2, Pax6, Pck1, Pck2, Pde3b, Pdk2, Pdk4, Pdx1, Pfkm, Phkb, Pik3ca, Pik3cg, Pik3r1, Pik3r2, Plscr3, Pomc, Pparg,
Ppp1r3g, Ppp3ca, Prcp, Prkaa1, Prkaa2, Prkaca, Ptch1, Ptpn11, Ptpn2, Ptprj, Ptprn, Ptprn2, Pygl, Rab11b, Rab11fip2, Rab11fip5, Rab34, Rack1, Raf1, Rbm4, Rbp4, Rfx6, Rmi1, Rph3al, Rps6,
Rptor, Rraga, Selenot, Serpinf1, Sesn2, Sesn3, Sgcb, Sh2b2, Sidt2, Sin3a, Sirt1, Sirt6, Slc12a6, Slc12a7, Slc16a1, Slc29a1, Slc2a4, Slc37a4, Slc39a14, Slc8b1, Smad3, Smad4, Sox4, Spop, Srf,
Sstr5, Star, Stat3, Stk11, Stxbp3, Stxbp5l, Sucnr1, Syt13, Syt4, Tcam1, Tcf7l2, Tgfb1, Tra2b, Trem2, Trpv4, Tsc22d4, Ucp2, Unc13b, Usf1, Usf2, Vcam1, Vgf, Wfs1, Xbp1, Zbtb20

Identifier: GO:0033500
Parent terms: is a chemical homeostasis
Child terms with annotated genes: glucose homeostasis (271); ascorbate homeostasis (4)
